rRNA transcription
Homo sapiens, miEAA, miRPathDB GO Biological process mature

microRNAs (6):
- hsa-let-7b-5p
- hsa-miR-125a-5p
- hsa-miR-16-5p
- hsa-miR-34a-5p
- hsa-miR-598-3p
- hsa-miR-615-3p
